Gene list: regulation of cell division (GO:0051302)
Species: Drosophila melanogaster
Database: FlyEnrichr library GO Biological Process GeneRIF Predicted zscore
Set type: genes predicted for the term from their co-expression with genes already linked to it

Genes (9):
- HmgD (High mobility group protein D)
- Cks30A (Cyclin-dependent kinase subunit 30A)
- Ran (Ran)
- Spc105R (Spc105-related)
- Cap-D2 (CAP-D2 condensin subunit)
- pzg (putzig)
- Prp40 (pre-mRNA processing factor 40)
- Wnt5 (Wnt oncogene analog 5)
- Lam (Lamin)
